Organism: Mus musculus
Source: Mouse Genome Informatics, Mammalian Phenotype annotations of single-gene genotypes

Genes whose perturbation gives this phenotype (19):
- Apc (APC, WNT signaling pathway regulator): Apc<tm1Hsa>/Apc<+> PMID:10783317; Apc<tm2.1Rak>/Apc<+> PMID:17002498; Apc<tm1.1Rsmi>/Apc<+> PMID:19356224; 3 more
- B3gnt6 (UDP-GlcNAc:betaGal beta-1,3-N-acetylglucosaminyltransferase 6): B3gnt6<tm1Lx>/B3gnt6<tm1Lx> PMID:17517967
- Ctnnb1 (catenin beta 1): Ctnnb1<tm1.2Wvv>/Ctnnb1<+> PMID:21307168
- Kit (Kit proto-oncogene receptor tyrosine kinase): Kit<tm4.1Bsm>/Kit<+> PMID:22652566; Kit<tm5.1Bsm>/Kit<+> PMID:22652566
- Ltbp4 (latent transforming growth factor beta binding protein 4): Ltbp4<Gt(U3Cre)1Vmel>/Ltbp4<Gt(U3Cre)1Vmel> PMID:12904583
- Men1 (multiple endocrine neoplasia 1): Men1<tm1Zqw>/Men1<+> PMID:12819299
- Mlh1 (mutL homolog 1): Mlh1<tm1Rak>/Mlh1<tm1Rak> PMID:10096563; Mlh1<tm1Rak>/Mlh1<tm1Rak> PMID:18337503; Mlh1<tm1Rak>/Mlh1<+> PMID:10096563
- Msh2 (mutS homolog 2): Msh2<tm1Whl>/Msh2<tm1Whl> PMID:12234974; Msh2<tm1Rak>/Msh2<tm1Rak> PMID:10992298; Msh2<tm1Htr>/Msh2<tm1Htr> PMID:9443401; 1 more
- Msh6 (mutS homolog 6): Msh6<tm1Rak>/Msh6<tm1Rak> PMID:9390556; Msh6<tm1Htr>/Msh6<tm1Htr> PMID:10545954
- Ndrg2 (N-myc downstream regulated gene 2): Ndrg2<tm1Kmori>/Ndrg2<+> PMID:24569712
- Nlrp6 (NLR family, pyrin domain containing 6): Nlrp6<tm1Macha>/Nlrp6<tm1Macha> PMID:21593405
- Pinx1 (PIN2/TERF1 interacting, telomerase inhibitor 1): Pinx1<tm1.1Kplu>/Pinx1<+> PMID:21436583
- Ptch1 (patched 1): Ptch1<tm1Mps>/Ptch1<+> PMID:19147535
- Pten (phosphatase and tensin homolog): Pten<tm1.2Mwst>/Pten<+> PMID:20194734
- Rcbtb2 (regulator of chromosome condensation (RCC1) and BTB (POZ) domain containing protein 2): Rcbtb2<tm1.1Xyw>/Rcbtb2<tm1.1Xyw> PMID:26291700; Rcbtb2<tm1.1Xyw>/Rcbtb2<+> PMID:26291700
- Sirt2 (sirtuin 2): Sirt2<tm1.1Cxd>/Sirt2<tm1.1Cxd> PMID:22014574
- Stk11 (serine/threonine kinase 11): Stk11<tm1.2Rdp>/Stk11<+> PMID:18311138
- Tlr2 (toll-like receptor 2): Tlr2<tm1Kir>/Tlr2<tm1Kir> PMID:20885960
- Tnk1 (tyrosine kinase, non-receptor, 1): Tnk1<tm1Sksuf>/Tnk1<tm1Sksuf> PMID:18974114

Further genes annotated to more specific terms (40):
- A4gnt (alpha-1,4-N-acetylglucosaminyltransferase)
- Bap1 (Brca1 associated protein 1)
- Bub1b (BUB1B, mitotic checkpoint serine/threonine kinase)
- Cdkn2a (cyclin dependent kinase inhibitor 2A)
- Cdx2 (caudal type homeobox 2)
- Dcc (DCC netrin 1 receptor)
- Fem1a (fem 1 homolog a)
- Fpr2 (formyl peptide receptor 2)
- Gast (gastrin)
- Gnai2 (G protein subunit alpha i2)
- Helq (helicase, POLQ-like)
- Htatip2 (HIV-1 Tat interactive protein 2)
- Il10 (interleukin 10)
- Lig4 (ligase IV, DNA, ATP-dependent)
- Lzts1 (leucine zipper, putative tumor suppressor 1)
- Msh3 (mutS homolog 3)
- Muc2 (mucin 2)
- Nfe2l2 (nuclear factor, erythroid derived 2, like 2)
- Nuak2 (NUAK family, SNF1-like kinase, 2)
- Nudt1 (nudix hydrolase 1)
- Pax6 (paired box 6)
- Pold1 (polymerase (DNA directed), delta 1, catalytic subunit)
- Pole (polymerase (DNA directed), epsilon)
- Ppard (peroxisome proliferator activator receptor delta)
- Ptprt (protein tyrosine phosphatase receptor type T)
- Rassf1 (Ras association (RalGDS/AF-6) domain family member 1)
- Rnf20 (ring finger protein 20)
- Sgo1 (shugoshin 1)
- Smad3 (SMAD family member 3)
- Smad4 (SMAD family member 4)
- Smurf2 (SMAD specific E3 ubiquitin protein ligase 2)
- Ssbp2 (single-stranded DNA binding protein 2)
- Tcf7 (transcription factor 7, T cell specific)
- Tes (testin LIM domain protein)
- Tff1 (trefoil factor 1)
- Tgfb1 (transforming growth factor, beta 1)
- Tmigd1 (transmembrane and immunoglobulin domain containing 1)
- Tpx2 (TPX2, microtubule-associated)
- Trp53 (transformation related protein 53)
- Trp53inp1 (transformation related protein 53 inducible nuclear protein 1)

Phenotype: increased gastrointestinal tumor incidence
greater than the expected number of tumors originating in the gastrointestinal system in a given population in a given time period
Identifier: MP:0010279
Synonyms: increased gastrointestinal tract neoplasia incidence; increased gastrointestinal tumour incidence
Parent terms: is a increased alimentary system tumor incidence
Child terms with annotated genes: increased intestinal adenoma incidence (25); increased intestinal adenocarcinoma incidence (23); increased gastrointestinal stromal tumor incidence (2); increased stomach tumor incidence (15); increased colon tumor incidence (10)
